# Vax1 (ventral anterior homeobox 1)

Organism: Mus musculus
Source: DoRothEA, low-confidence levels D and E
Confidence scale: A (highest, curated) to E (lowest, predicted from motifs or co-expression)

Confidence E, positive mode of regulation (426):
Tpcn2, Tle6, Syne2, Or8h8, Srm, Tbck, Bmpr1b, Adgrl2, Tmem184a, Smim7, Cdh10, Otx2, Stk38l, BC080695, Coxfa4l2, Or5h19, Mrps30, Tph2, Cenph, Gpr83, Serpinb9, Pramel17, Xpa, Tap2, Rab3b,
Dym, Rigi, Dmrtb1, Pramel39-ps, Zc4h2, Spryd4, Fto, Slfn1, Tns4, Prodh, Sdad1, Tas2r119, Arhgap42, Apoc1, Gabrb3, Pmepa1, Dmrta2, Or5h18, Eif2ak4, Spocd1, Dsc1, Dusp26, Trmt9b, Slc39a6, Zfp865,
Prkar1a, Wls, Rbm39, Carmil1, Ctif, Pdpr, Slc20a2, Abtb3, Togaram2, Usp6nl, Pknox1, Adamts17, Hesx1, Zfp638, Cryl1, BC061212, Serinc2, Serpinb9h, Pdhb, Aldh1b1, Lmo3, Trpm1, Brca1, Gnas, Mroh2b,
Dync1i1, Fbxo7, Zfy1, Park7, Sun5, Tmem94, Ino80, Polr2b, Slc17a1, Syk, Atp6ap2, Zscan21, Scn11a, Fam107b, Clec4d, Shq1, Tnpo1, Clcn5, Gbe1, Yipf7, Pyroxd1, Krtap3-1, Emsy, Zc3h13, Myt1l,
Lipi, Sgcg, Glyat, Gja4, 1700113H08Rik, Stk3, Edar, Asns, Luc7l, Bmal1, Zfy2, Lin28b, Or5h25, Ift88, Oog2, Arhgef28, Arfgef1, Ppef1, Rcan2, Bcl2l2, Arfgap2, Yme1l1, Mccc2, Or5h22, Pramel13,
Lhfpl2, Rbfox1, Ccny, Pik3c2a, Hapln1, Gng2, Filip1, Lpar4, Dnajc21, Slf1, Zfp738, Arhgap11a, Piwil2, Glyatl3, Tbcd, Med24, Pramel4, Cngb3, Jmjd1c, Phf14, Wfdc2, Tmem260, Ndufv3, Sacs, Ypel2,
Oog4, Krt28, Or5h17, 4933402J07Rik, Tbc1d16, Celf2, Slfn3, Pum2, Orc3, Ecm2, Dzank1, Ckmt1, Cecr2, Pramel5, Ms4a4a, Entpd1, Nedd4l, Serpinb9e, Pramel55, Galnt6, Spg11, Nol4l, Thsd7a, Cmip, Gpbp1l1,
Fam169a, Gpr176, Art1, Or8k17, Ctnnbl1, Or8h10, Or8k16, Zfp488, Mapda, Pramel48, Hadh, Gc, Hif1an, Mthfd2l, Pramel11, Bcas1, Stard3nl, Vwa8, Minpp1, Tmem201, U2af2, Slc24a1, Acot1, Wdr93, Diaph3,
Ppfibp2, Ric1, Scfd1, Pramel16, C87414, Ccl12, Rnf43, Cntln, Tsc22d1, Cabs1, Dusp14, Pan2, Sorbs1, Arpp21, Palmd, Thap7, Tenm4, Spmip8, Hnf4a, Smc5, Acot2, Sez6l2, Nlrc5, Ap1b1, Rhoh,
Mybbp1a, C130073F10Rik, Myh7b, Or5ar1, Cnot6l, Wfdc10, Bicd1, Glis3, Zfx, Nat3, Cdh6, Myo18a, Cd9, Cpeb1, C87499, Adam11, Tnfrsf9, Dnah6, Nav2, Rnf19a, Slc35a3, Rtn1, Krt73, Map2k7, Frem2,
Adamts16, Tut7, Rnf216, Itgbl1, Or9g4, Dusp11, Or8k21, Ccdc85a, Bach2, Or8k18, Klhl4, Zc3h4, C87977, Osbpl9, Rbfox3, Acot3, Deaf1, Pus10, Adam28, Abhd8, Numb, Map4k2, Cadm2, Polr1e, Zfp457,
Smarcad1, Serpinb9d, Mterf3, Ralgapb, Ncor1, Klhl34, Ttc23l, Pramel1, Pramel52-ps, Tecrl, Erg, Cdc37l1, Anapc15-ps, Fhl2, Pmch, Ankrd40, Sult2b1, Slc17a2, Utp4, Ccl8, Zfhx4, Pou6f1, Ppp1r36, Serpinb9f, Rab40b,
Cpne2, Abra, Kdm5c, Serpinb9c, Rcbtb2, Actbl2, Elp2, Ofd1, Prl, Usp7, Tmem64, Ston1, Pramel6, Dph5, Runx1, Rcan1, Atg14, Patj, Hpx, Vrk2, Zfp36l1, Nadk, Or8k20, Nubp1, Zfp410,
Oog3, Or5h26, Acot5, Ppp6r3, Adgrf5, Rufy3, Araf, Cep126, Parp6, Ipo11, Zfp784, Csdc2, Fgfrl1, Evl, Lzts2, Gpr174, Tmem273, Bank1, Mrln, Zpld1, Pmaip1, Pramel14, Papln, Prdm1, Gucy2c,
Skor2, Gdf3, Bmp4, Serpinb9b, Zfp595, Cer1, Bmp5, Nucb2, Zmpste24, Arhgef3, Slc35g1, Cblif, Sec31a, Pabpn1, Serpinb9g, Cldn17, Nat1, Ubac2, Gng11, Aoah, Cep112, Depdc5, Or8h9, Pramel15, Klhl31,
Ptp4a1, Sfn, Ccdc120, Csn1s1, Agxt2, Pom121, Slc8a1, Sp7, Trim39, Lmo1, Nufip1, Mmp19, Pramel12, Bnc2, Cep290, Anapc15, Tox2, Oog1, Mrpl38, Egflam, Mpp2, Prkch, Gck, Epg5, Pramel7,
Or8h7, Or5h23, Nop14, N4bp2l2, Tnfsf11, Nat2, Zfp953, Rps6ka3, Daam1, Mettl2, Adpgk, Slc1a6, Slfn2, Slfn4, Ldlrap1, Rad51ap2, Chd9, S100pbp, H2-Ob, Krt25, Plac9, Usp18, Thra, Usp48, Ntrk2,
4930562C15Rik
